cyclic-GMP-AMP hydrolase activity (GO:0106177)
Mus musculus, miEAA, GO Annotations indirect mature

microRNAs (3):
mmu-miR-155-5p, mmu-miR-223-3p, mmu-miR-5101
